# PARD3

Organism: Homo sapiens
Source: miEAA, NPInter mature

microRNAs (3):
hsa-miR-766-3p, hsa-miR-532-3p, hsa-miR-93-3p
